# oligodendrocyte progenitor proliferation

Organism: Gallus gallus
Source: Gene Ontology annotations
Aspect: biological process
Evidence codes: IEA electronic annotation

The multiplication or reproduction of oligodendrocyte progenitor cells by cell division, resulting in the expansion of their population. Oligodendrocyte progenitors give rise to oligodendrocytes, which form the insulating myelin sheath of axons in the central nervous system.

Genes annotated directly (1):
- MIOS (meiosis regulator for oocyte development): involved in, IEA

Identifier: GO:0070444
Synonyms: oligodendrocyte precursor proliferation
Parent terms: is a neural precursor cell proliferation; part of gliogenesis
